Organism: Homo sapiens
Source: Harmonizome
Disease-gene interactions from manually curated literature

Parietal Foramina 3: PFM3
Chondrocalcinosis: POMC
  An arthritis that has_material_basis_in the accumulation of salt crystals located_in joint. (Human Disease Ontology, DOID_1156)
DiGeorge Syndrome: CRKL, TBX1, COMT, DGCR, FGF8
  A T cell deficiency disease that is the result of a large deletion of chromosome 22 which includes the DGS gene needed for development of the thymus and related glands with subsequent lack of T-cell production. (Human Disease Ontology, DOID_11198)
Myotonia: MBNL1, DMPK, SCN4A
  An involuntary and painless delay in the relaxation of skeletal muscle following contraction or electrical stimulation. (Human Phenotype Ontology, HP_0002486)
Asphyxia Neonatorum: SOD2, SOD1, PSEN2, PSEN1, PTGS2, CAT
Hemoglobinopathies: HBB
Hemosiderosis: ACO2
  An iron metabolism disease that has_material_basis_in an accumulation of hemosiderin, an iron-storage complex, resulting in iron overload. (Human Disease Ontology, DOID_12119)
Gonadal Dysgenesis: FMR1
  A hypogonadism that is characterized by a progressive loss of germ cells on the developing gonads of an embryo. (Human Disease Ontology, DOID_14447)
Noonan Syndrome 6: NRAS
Spastic paraplegia 24: SPG24
Fraser Syndrome: FREM2, FRAS1
Retinitis Pigmentosa 18: PRPF3
Retinitis Pigmentosa 41: PROM1
Mucopolysaccharidosis VI: ARSB
  A mucopolysaccharidosis characterized by a deficiency of the lysosomal enzyme N-acetylgalactosamine 4-sulfatase. (Human Disease Ontology, DOID_12800)
Urinary Bladder Calculi: AHR
Anencephaly: THAS
TREACHER COLLINS SYNDROME 2: POLR1D
Rhabdomyoma: POMC
  A benign tumor of striated muscle. (Human Phenotype Ontology, HP_0009730)
Leukostasis: ICAM1, PPARG
Striatonigral degeneration infantile: NUP62
Wernicke Encephalopathy: TKT
Paraparesis: CASP3
  Weakness or partial paralysis in the lower limbs. (Human Phenotype Ontology, HP_0002385)
Werner Syndrome: LMNA, WRN
  OMIM mapping confirmed by DO. [LS]. (Human Disease Ontology, DOID_5688)
Pregnancy, Ectopic: CRISP3
Holoprosencephaly 4: TGIF1
Ragweed Sensitivity: RWS
Anophthalmos: STRA6, RAX, SOX2
CADASIL: NOTCH3
Papillorenal syndrome: PAX2
  Renal coloboma syndrome (RCS) is a genetic condition characterized by optic nerve dysplasia and renal hypodysplasia. (Orphanet Rare Disease Ontology, Orphanet_1475)
Fructosuria: KHK

Collection: CTD Gene-Disease Associations
